GO term: positive regulation of erythrocyte differentiation
Species: Danio rerio
Database: Gene Ontology annotations
Description: Any process that activates or increases the frequency, rate or extent of erythrocyte differentiation.
Identifier: GO:0045648
Synonyms: positive regulation of RBC differentiation; positive regulation of red blood cell differentiation; up regulation of erythrocyte differentiation; up-regulation of erythrocyte differentiation; upregulation of erythrocyte differentiation
Parent terms: is a positive regulation of myeloid cell differentiation; is a regulation of erythrocyte differentiation
Regulates: positively regulates erythrocyte differentiation
Aspect: biological process
Evidence codes: IMP mutant phenotype

Genes annotated directly (1):
- ddx46 (DEAD-box helicase 46): acts upstream of or within, IMP PMID:23635340
